microRNA set: RP11-70L8.3
Species: Homo sapiens
Database: miEAA, NPInter mature

microRNAs (1):
hsa-miR-106a-3p
